# abnormal pulmonary alveolus epithelial cell morphology

Organism: Mus musculus (genes given as human orthologs)
Source: Harmonizome dataset MPO Gene-Phenotype Associations
Set type: phenotype
Association: gene-phenotype associations from phenotyping studies of knockout mice
Measurement: association by various assays depending on phenotype

any structural anomaly of the cells lining the alveoli (Mammalian Phenotype Ontology, MP_0002273)

Genes (53):
ABCA12, ABCA3, ADGRF5, BID, BMPER, CAV1, CBY1, CCN2, CEBPA, CITED2, CYP1A2, DHCR7, EGFR, EPAS1, ERRFI1, FSTL1, GLI2, HBEGF, HOPX, HOXA5, HPS1, HSD11B1, HSPA5, IGF1, LHX4,
LIPA, LRRK2, LYST, LYZ, MAPK6, NABP2, NDST1, NFIB, NKX2-1, NOS3, NPC1, NPC2, NR3C1, PDPN, PTGES3, PTHLH, RAB38, S1PR3, SFTPB, SFTPC, SFTPD, SNX5, TCF21, TGFB3, TMEM38B,
TRIP11, TRPS1, WNT7B

Link: http://www.informatics.jax.org/searches/Phat.cgi?id=MP:0002273
